# PMC8858629-CTM2-12-e702-s004.xlsx-CSPC UP-Table S5 Genes Differentially Expressed Of Chondral Lineage In Adults Vs Children NCs

Organism: Homo sapiens
Source: Enrichr library Rummagene signatures
Set type: gene sets mined from supplementary tables of open-access papers
Resource: https://rummagene.com/

Labelled up (179):
ABL2, ANXA1, APOD, ARID5B, ARRDC3, ATF4, ATP1B3, AXL, BAG1, BAG3, BCAS2, BIRC3, BMP2, BRD2, BTG2, CCN5, CD44, CD55, CDC42SE1, CDKN1A, CDV3, CEBPB, CEBPD, CHD2, CHMP1B,
COCH, COMP, CP, CREB5, CREM, CRYAB, CXCL1, CXCL2, CXCL3, CYP1B1, DCN, DDX18, DDX21, DDX24, DNTTIP2, DST, EIF3I, EIF5, ELL2, ETS2, FGF2, FGFR1, FN1, FNIP2, FOSL1,
FOSL2, FOXC1, FOXO3, FST, G0S2, GABARAPL1, GABARAPL3, GADD45G, GEM, GPATCH4, GPRC5A, GPX3, HMGA1, HNRNPU, HSP90AA1, HSP90AA4P, HSPA4L, HSPA9, ICAM1, IER2, IER5, IGFBP5, IGFBP6, IGFBP7, IL11,
IL6, INHBA, ISG20, ITPRIP, KCNMA1, KDM6B, KLF6, KMT2E, LEPR, LIF, LRIF1, LRRFIP1, LUM, MAFB, MAT2A, MEDAG, MMP1, MMP3, MNDA, MRFAP1, MRFAP1L1, MSN, MT-ND1, MT-ND2, MT-ND5,
N4BP2L1, NAF1, NAMPT, NFE2L2, NFIL3, NFKB1, NR4A2, NR4A3, NRP2, NSRP1, ODC1, PDE4B, PELI1, PHLDA1, PHLDA2, PLA2G2A, PMAIP1, PNRC1, POLR1F, PRELP, PRMT9, PRRC2C, PTGDS, PTGES3, PTGS2,
PTP4A1, PTX3, PYHIN1, RAB21, RANBP2, RASSF8, RELB, RGCC, RGS2, RPL13A, RPL23, RPL27A, RPL31, RPL37A, RPL37AP8, RPL38, RPL7, RPS11, RPS16, RPS20, SASH1, SCGB3A2, SERPINA1, SERPINE2, SFPQ,
SIK1, SLC39A14, SLC3A2, SLC4A7, SLC7A2, SLPI, SNX9, SOCS3, SOD2, SQSTM1, SRSF3, STC1, STK38L, TAC1, TAF7, TFPI2, TGIF1, THAP2, TIPARP, TMSB4X, TNFAIP6, TSPYL2, TUBA1C, USP36, VPS37B,
WTAP, YBX3, YWHAH, ZFHX3

Study: PMC8858629
